# Whooping cough due to unspecified organism

Organism: Homo sapiens
Source: DisGeNET, all sources
Class: Disease or Syndrome

Score below 0.1, mostly text-mined (8):
- SERPINA3 (serpin family A member 3)
- ACTG1 (actin gamma 1)
- ACTG2 (actin gamma 2, smooth muscle)
- FHL5 (four and a half LIM domains 5)
- ACOT7 (acyl-CoA thioesterase 7)
- ACTBL2 (actin beta like 2)
- POTEKP (POTE ankyrin domain family member K, pseudogene)
- POTEM (POTE ankyrin domain family member M)

UMLS: C0043168
